Organism: Mus musculus (genes given as human orthologs)
Source: Harmonizome dataset MPO Gene-Phenotype Associations
Set type: phenotype
Association: gene-phenotype associations from phenotyping studies of knockout mice
Measurement: association by various assays depending on phenotype

Genes (100):
EFNA1, CXADR, SGSH, DNAH11, HBEGF, PITX2, MEGF8, WDPCP, CPLANE1, BMPR2, COL18A1, INVS, RXRA, HOXA1, GATA4, TGFB2, PDLIM7, GJA1, FOXC1, ZMIZ1, HEY2, GATA5, ADAM19, RBP4, MGP,
DNAH5, NOS3, FREM2, ELN, ADAMTS9, MMP21, HRAS, FLNA, HECTD1, ZFPM2, FOXM1, SOX4, WRN, KL, ADAM17, GJA5, IGF2R, CREBBP, TAX1BP1, POSTN, SIRT1, IGHMBP2, NFATC1, SOS1, TLL1,
ZBTB14, CCN1, ACKR3, HHEX, LEFTY2, LEFTY1, CXCR4, PHC1, SSR1, TAB1, MUS81, CNTRL, DOCK1, EGFR, PKD1, GPC3, PAX3, PRDM1, SH3PXD2B, FGFRL1, IDUA, ERBB3, EP300, VCL, NKX2-5,
ARSB, TFAP2A, KLF3, SPP1, MYH10, SEMA3C, CC2D2A, NTF3, CITED2, NF1, CLEC4E, HSPG2, EFNB2, DCTN5, FUZ, VANGL2, PLCE1, SLC6A4, HOXA3, TBX1, COL2A1, PTPN11, NTRK3, SMAD6, FBN1

Gene list: abnormal heart valve morphology
any structural anomaly of the membranous folds of the heart that prevent reflux of fluid (Mammalian Phenotype Ontology, MP_0000285)
Link: http://www.informatics.jax.org/searches/Phat.cgi?id=MP:0000285
